# GO0005534 galactose binding

Organism: Homo sapiens
Source: miEAA, miRWalk GO mature

microRNAs (7):
hsa-let-7b-5p, hsa-miR-1225-5p, hsa-miR-26b-5p, hsa-miR-335-5p, hsa-miR-615-3p, hsa-miR-7-5p, hsa-miR-9-5p
